microRNA set: serpin family protein binding (GO:0097655)
Species: Homo sapiens
Database: miEAA, GO Annotations indirect mature

microRNAs (1):
hsa-miR-30a-5p
